Organism: Mus musculus
Source: miEAA, miRBase Seed family mature

microRNAs (1):
- mmu-miR-6401

microRNA set: UACACUC
